Organism: Homo sapiens
Source: ChEA3 tissue library, colon
Content: genes co-expressed with the factor in samples of this tissue

Co-expressed genes (300):
FNDC5, SPSB4, IRX1, IGFBPL1, PHF21B, SCRT1, SCRT2, RP11-216N14.5, NUDT11, SOX3, CAMKV, CRB2, TFAP2B, TTYH1, CACNG7, TUBB2B, MEGF10, CELF3, DCX, FGFBP3, TUBA1A, TAGLN3, NKAIN1, GPC2, PLPPR3,
FAM181A, NHLH1, GDF3, SLC32A1, MEX3A, SEMA5B, TRAPPC13P1, HES5, CRMP1, KIF5C, PAX3, GDAP1L1, NSG2, SDK2, ELAVL3, UNCX, BTBD17, DPYSL4, DPYSL5, VANGL2, IGLON5, STMN4, RHBDL3, NEUROD4, SEPTIN3,
CELSR2, ADGRA1, MAP6, PAX7, MAGEL2, NCAN, CNTN2, TMSB15A, IGDCC3, GNG3, SALL2, RCOR2, ROBO3, GPR173, SYT4, CRABP1, LRRC4B, PAX6, NKAIN4, TMEM151B, MSI1, P2RX3, SLC6A5, TMEM196, KIF1A,
PDZD4, WNT7A, LBX1, FABP7, PTPRZ1, CCDC184, DCC, GSX2, CNTFR, GPR50, INA, ZIC4, BSN, PCDH8, NEUROG1, ST8SIA2, STMN2, GPM6B, PTF1A, SLIT1, HOXC10, CHRNA4, ACTL6B, MYT1, LAMP5,
DLL3, ZIC3, PCBP4, CERS1, LRRN1, ARK2C, GAP43, SLC17A6, CCDC140, NACAD, PIANP, SV2A, APC2, NEUROG2, KIF5A, MAGED4B, APLP1, NCAM1, CRYGFP, CRYGC, MAP2, SYT2, TKTL1, CRYGEP, RFX4,
SLITRK1, POU3F2, SNAP25, ZIC1, CENPVL1, RP11-141O19.1, MLLT11, ASTN1, WNT7B, CRYGD, NUDT10, SLC7A3, PPM1E, ELAVL2, SBK1, SHISA7, SOX1, BEX1, NLGN3, ATP1A3, NEFL, GAD2, TENM2, SCUBE2, RND2,
FBLL1, CCDC160, HOXB1, ELAVL4, SOX2, PLP1, FIMP1, POU4F1, IRX3, MGAT5B, EFNB3, ARHGAP33, CTNND2, WASF3, IRX5, C6orf118, GRIA2, PPP1R17, RAB6B, NES, ZNF423, RGMA, NHLH2, SLAIN1, PJA1,
MAGED4, GAL3ST3, KCNC1, FAM131B, PKIA, BRSK1, STOX2, PNMA8A, MSANTD3-TMEFF1, DBX2, MAGED1, SYT11, ASPNAT, RGS8, FAM219A, ADD2, KRTAP21-1, DRD2, SALL1, RARB, AC009336.19, COL26A1, LHX5, RAB3C, TMEFF1,
ZBTB12, LRRC55, CSPG5, SMOC1, DNER, ELOVL2, TUB, XKR7, OTP, NREP, CSRNP3, PRR36, DISP3, TMEM185AP1, OR7E101P, TLCD3B, ZDHHC22, CNIH2, TAFA5, RIMS3, KLHL13, LLGL1, FEZ1, PAK3, AFF2,
HDAC6, DBX1, CADM4, EPHB1, MEX3B, DCLK2, KIF3C, ANOS1, CACNG4, CARMIL3, BRSK2, SALL3, PAK5, ILDR2, RIMS4, ZMYM3, GDI1, ROBO2, MEIS3, KLHDC8A, RP11-546B8.6, HS6ST1, ARNT2, FZD10, EPHA3,
RPRM, SORCS3, EFS, SLC1A3, ANKRD13B, TUBB3, GAREM2, PPFIA4, PHF8, CDH4, SRRM4, PCDHA2, RP3-403A15.5, PCDHB2, ABAT, ASIC4, FGD1, NNAT, MAPK8IP2, HRH3, VSTM2L, ENO2, NAP1L3, ECEL1, CTSLP4,
NDNF, GDF1, CELSR3, TTBK1, MTCL3, PURG, MRPL9P1, PTPRS, CDK5R1, RTL5, SLC1A2, LINGO1, TUBB4A, TUBB, PHC1P1, SLC35F1, MAGED2, PRSS3P2, OBSL1, LL0XNC01-240C2.1, MAGEE1, DLG4, INSM1, CPXM1, HOXC4

Transcription factor: POU3F3 (POU class 3 homeobox 3)
